# cefotaxime

Organism: Homo sapiens
Source: DSigDB
Evidence: text mining of abstracts

Genes named with it (10):
- ALB (albumin): PMID 22483968, 22438437, 23682527, 20345510, 24192397, 23483064
- CFDP1 (chromatin remodeling protein CFDP1): PMID 23160131, 23959311, 20828938, 24329955, 20966575, 22122390
- CSF2 (colony stimulating factor 2): PMID 22489635, 23153446, 22260780, 22049890, 22250462, 21553474
- CSH1 (chorionic somatomammotropin hormone 1): PMID 19949357, 20044050, 21031245, 20921314, 20199759, 21343456
- CYLD (CYLD lysine 63 deubiquitinase): PMID 24949015, 20622298, 20704503, 22733062, 20150317, 19889896
- CYREN (cell cycle regulator of NHEJ): PMID 24163800, 24962485, 22250462, 20411811, 21975129
- KSR1 (kinase suppressor of ras 1): PMID 22371352, 23797511, 22841116, 24090698, 23591052, 23073648
- PLXNA3 (plexin A3): PMID 20093756, 23883837, 20835902, 23621723, 24505152, 23043834
- SERPINF2 (serpin family F member 2): PMID 20202346, 23998017, 21731967, 24294240, 22090306
- SUMF2 (sulfatase modifying factor 2): PMID 21860105, 21954457, 21415040, 24729584, 22210623, 20150317
